DGIdb Drug Targets 2026
Organism: Homo sapiens
Source: Harmonizome
Sets of proteins targeted by drugs by data aggregation

PTGIR (TREPROSTINIL DIOLAMINE)
TRPA1 (1'-ACETOXYCHAVICOL ACETATE; An acetate ester that is chavicol acetate substituted by an acetoxy group at position 1'. (Chemical Entities of Biological Interest Ontology, CHEBI_469))
FDXR, SLC6A2 (GUANADREL SULFATE; A sulfate salt resulting from the reaction of 2 eq. guanadrel with 1 eq. sulfuric acid. A postganglionic adrenergic blocking agent formerly used for the management of hypertension, it has been largely superseded by other drugs less likely to cause orthostatic hypotension (dizzy spells on standing up or stretching). (Chemical Entities of Biological Interest Ontology, CHEBI_5556))
UGCG, CYP2D6 (ELIGLUSTAT; A carboxamide obtained by formal condensation of the carboxy group of octanoic acid with the primary amino group of (1R,2R)-2-amino-1-(2,3-dihydro-1,4-benzodioxin-6-yl)-3-(pyrrolidin-1-yl)propan-1-ol. A ceramide glucosyltransferase inhibitor used (as its tartrate salt) for treatment of Gaucher's disease. (Chemical Entities of Biological Interest Ontology, CHEBI_82752))
PAX2 (TYRPHOSTIN B42)
SLC12A3 (CHLOROTHIAZIDE SODIUM)
VKORC1, EHMT2 (PHENINDIONE)
PRLHR (PRRP-(24-31) (HUMAN))
CNR2, CNR1 (JWH-018)
TACR1 (AV608)
CXCR4 (T22)
PDE4A, PDE4B, PDE4D (GSK-356278)
RXRA (CHLORHEXIDINE DIACETATE)
KRAS (COMPOUND 15 [PMID: 41769711])
GPR119 (BMS-903452)
POLI, IDH1, VDR (CHALCONE; A member of the class of chalcones that is acetophenone in which one of the methyl hydrogens has been replaced by a benzylidene group. (Chemical Entities of Biological Interest Ontology, CHEBI_27618))
DHODH (COMPOUND 19 [PMID: 35925768])
SCN5A, KCNH2, CYP2D6 (DISOPYRAMIDE; A monocarboxylic acid amide that is butanamide substituted by a diisopropylamino group at position 4, a phenyl group at position 2 and a pyridin-2-yl group at position 2. It is used as a anti-arrhythmia drug. (Chemical Entities of Biological Interest Ontology, CHEBI_4657))
DGAT1 (T863)
FPR1 (I-BOC-MET-LEU-PHE)
PTH1R ([ALA1,12,AIB3,GLN10,HARG11,TRP14,ARG19]PTH-(1-28)-NH2 (HUMAN))
PIK3CD, PIK3CB (COMPOUND 20F [PMID: 28520415])
PLAT, PLG (TRANEXAMIC ACID)
OPRM1 (BMS-986122)
ENTPD1 (PSB-0963)
CHRM5, CHRM4, CHRM2, CHRM3, CHRM1 ([3H]N-METHYL SCOPOLAMINE)
CD34 (AUTOLOGOUS BONE MARROW-DERIVED CD34/CXCR4-POSITIVE STEM CELLS AMR-001)
PTH2R ([D-TRP12]PTH-(7-34) (BOVINE))
EPHX2, CYSLTR1, PPARG (TRIPLE MODULATOR 10 [PMID: 29878767])
GAK, CSNK1E, TGFBR1, CSNK1D (4-(3-PYRIDIN-2-YL-1H-PYRAZOL-4-YL)QUINOLINE)
